lipoid nephrosis
Rattus norvegicus, Alliance of Genome Resources disease annotations

A kidney disease with no or minimal histological glomerular changes on light microscopy and with no immune deposits. It is characterized by lipid accumulation in the epithelial cells of KIDNEY TUBULES and in the URINE. Patients usually show NEPHROTIC SYNDROME indicating the presence of PROTEINURIA with accompanying EDEMA.

Identifier: DOID:10966
Synonyms: Glomerulopathies, Minimal Change; Idiopathic Minimal Change Nephrotic Syndrome; Lipoid Nephroses; Minimal Change Disease; Minimal Change Diseases; Minimal Change Glomerulonephritides
Parent terms: is a nephrotic syndrome; is a nephrosis; is a glomerulonephritis
Evidence codes: IEA electronic annotation; IEP expression pattern; IMP mutant phenotype

Associated genes (6):
- Lgals1 (galectin 1): marker, IEP PMID:19079321
- Nr3c1 (nuclear receptor subfamily 3, group C, member 1): marker via orthology, IEA based on NR3C1 (Hsa)
- Il13 (interleukin 13): implicated, IMP PMID:17429054
- Stat6 (signal transducer and activator of transcription 6): implicated via orthology, IEA based on STAT6 (Hsa)
- Il17a (interleukin 17A): marker, IEP PMID:22772331
- Cdkn1a (cyclin-dependent kinase inhibitor 1A): marker, IEP PMID:24119646
